Organism: Mus musculus
Source: miEAA, GO Annotations indirect mature

microRNAs (38):
mmu-let-7b-5p mmu-miR-101a-3p mmu-miR-106a-5p mmu-miR-149-5p mmu-miR-150-5p mmu-miR-155-5p mmu-miR-15a-5p mmu-miR-17-5p mmu-miR-182-5p mmu-miR-1952 mmu-miR-199a-3p mmu-miR-20a-5p mmu-miR-214-3p mmu-miR-218-5p mmu-miR-297a-5p mmu-miR-29b-1-5p mmu-miR-302a-3p mmu-miR-3086-3p mmu-miR-30e-5p mmu-miR-340-5p mmu-miR-342-5p mmu-miR-343 mmu-miR-3473c mmu-miR-370-3p mmu-miR-466f-3p
mmu-miR-466h-5p mmu-miR-466j mmu-miR-466m-5p mmu-miR-466n-3p mmu-miR-467f mmu-miR-669m-3p mmu-miR-669m-5p mmu-miR-677-5p mmu-miR-698-3p mmu-miR-709 mmu-miR-7b-5p mmu-miR-875-5p mmu-miR-93-5p

microRNA set: maternal placenta development (GO:0001893)
